Gene list: Lobule III, molecular layer
Species: Mus musculus (genes given as human orthologs)
Database: Harmonizome dataset Allen Brain Atlas Adult Mouse Brain Tissue Gene Expression Profiles
Set type: tissue
Association: gene-tissue associations by differential expression of gene across tissues
Measurement: gene expression by in situ hybridization

High expression (941):
RNF112, ZNF394, SLC46A1, GRIA4, GPR55, ADGRG6, OPTC, DYRK2, NAT8B, MAB21L4, MANBA, DNHD1, TMEM94, EN2, PTPRM, CHML, SETD4, DYTN, APPL2, CKAP4, DRG2, FOXK2, ATXN7L1, IL7, CCDC17,
LHPP, DUSP10, MRPL9, ARRB1, IDE, CORO2B, GPR180, LRRC71, ANKRD12, RASEF, ST8SIA5, DCUN1D5, CYTH3, RAD9A, ACOT2, B3GNT5, AFF1, PREX2, FAM78B, LHX1, EEF1AKMT1, HEATR3, KITLG, DAP, ALPK2,
TEX261, LATS2, PTCHD4, PCSK6, ARHGAP5, GNA13, NEXN, RICTOR, FAR2, LRIG1, B3GALNT2, APH1B, KCNN3, ARHGAP31, CXCL14, CEP126, PCDHGB3, CDC42BPA, WFDC5, CDH22, GDPD1, GPR37L1, NRG3, GABRG2, OGG1,
CNR1, UQCR10, PDHX, RAG2, PDE5A, THEM4, SLAIN2, SERF2, PAQR6, EMC7, PBK, CLCN7, AP2A1, HSD11B1, MTCL1, DGKZ, CASQ2, MAP3K14, PEX13, GAREM2, SEPTIN2, COXFA4L2, SLC25A40, DIPK2A, CALHM2,
LIN28A, TMEM64, NTM, PRKG1, G6PD, LRRFIP1, NPAS3, SVIL, RAF1, SAPCD2, SLC41A3, OPN3, ACSBG1, OR10C1, TMEM47, PAXBP1, HYKK, GPR63, CERK, SOX9, RAB33B, HEPACAM, SLC25A18, QRSL1, PCBP4,
COL18A1, EFHB, PLXDC1, FNIP2, RNF19B, HTR1B, CDAN1, SLC6A1, FAAP100, DCAF6, BTBD3, UBE2L3, SPRY3, UCP1, SNAPC3, SFR1, TJP2, LAMTOR3, UAP1L1, PRSS57, RFX4, CFAP300, PPP6R2, FGF7, SLC9A3,
PHC2, EDEM3, NWD1, PKD2L2, TST, BZW2, TTLL5, PES1, MPZL1, DCK, ZNF142, VIM, RAB43, MPEG1, TRPC3, KNDC1, SPECC1, CDK5RAP2, PPP1R17, SLC4A4, KRT27, TFCP2L1, ANO6, CDK17, MCC,
RAPGEFL1, ATP2A3, KDM2B, ZDHHC14, SAYSD1, POLR3K, CCL1, HEATR5A, NLRP10, HOMER3, RMDN3, THEMIS, IER3IP1, CDON, HOPX, FAM107B, MPP3, TOMM40L, MIS18BP1, CDK2AP2, WFDC1, TSPAN11, ABCD3, RO60, OR52I2,
DENND4C, SYNE1, RELN, NR1H4, ZNF518B, ASTN2, AASDH, SEC61A1, MYORG, RHOC, ZNF14, NEU4, LOC100507656, ZNF266, IER3, PCDHGA1, INTS11, FGD3, EDNRB, LRP8, PCDHAC2, RXYLT1, HK2, GNG13, SYNDIG1,
KCNIP1, PAPPA2, HBEGF, WIZ, SAT1, FOXP4, HELT, NREP, CEP295NL, PEPD, THSD7A, METRN, TMEM109, DIPK1B, CEP72, CLDND1, CRTAM, LGI4, FAM107A, CTHRC1, CEP76, RPTOR, ARAP2, TRIM10, SELENOS,
PTPRZ1, CBLL1, HCN4, NEUROD1, E2F1, ITGB1BP1, GPHB5, PLEKHD1, SLC1A3, RDH11, RELA, CDC42EP4, C20orf141, PDCL, GDF10, PDP2, HIPK2, TFF1, RADIL, THAP12, ARAP1, MTSS1, PRPF38B, ZIC1, PPTC7,
MLPH, SMOX, STK17B, MMP24, AKT2, HCN1, GRID2, DEGS1, DGCR2, HHEX, PALS2, EXOC6B, EXOSC1, PSD2, CADM3, HIF3A, NRN1L, STRN3, CCDC28B, SLC35D1, CHN2, C1orf198, CNNM1, KRABD3, LAPTM4B,
PPM1B, ATP1B2, C1orf21, ERRFI1, LGR4, FILIP1L, RIMS2, RAB34, SEMA7A, SCFD1, HUNK, CBLN1, ABLIM1, SPSB1, PITPNM1, SLC1A6, SYBU, SLC22A4, SLC35C1, ICMT, MRPL53, PTPRR, PDE9A, CCDC137, TMEM204,
AP1S2, STRIP2, PFKFB4, PIGK, GEN1, CNTN6, PVALB, ITGA3, ODF2, PKP3, MIA3, TACR2, PRAG1, SFXN5, HES3, INPP4A, DPP6, IL16, FXR2, ZNF445, EML5, HTRA1, TMEM41A, KMT2A, TTLL10,
DARS1, BCAR1, POLE4, LCAT, SNRK, INPP5E, KRT76, PARP4, RAB5C, PRDM16, FANCI, KCNK10, FSHR, SYTL3, WNT3, PTPN13, GSAP, GLDC, GABRA1, GIT2, DNAJC3, VAPA, NTN1, DIRAS2, SEMA3F,
CYP2C8, KIT, CALU, MSI1, PPFIA1, GRM4, ABCG1, LURAP1, LXN, TMX3, DAO, ITPRIPL2, PCDHAC1, PCP2, ETV1, DGKD, JUP, PLPP6, TLE3, SOX15, MRPL16, PCDHGC3, OR1L8, CAPN10, POGK,
CRHR1, ARHGEF37, CBFA2T3, CBLN3, SLX4IP, OPRD1, ALS2, CLDN5, EPHB1, GRIN2C, IL6ST, RABEP1, TRIL, PIGC, GRIK2, KCNA6, CCL3L3, A2M, TSPAN9, SLFNL1, TM2D2, ORAI3, FOXO3, GSKIP, LINGO3,
GPC6, KCNC1, IK, ABHD3, AQP4, EBF1, FAM117A, PLS1, C5AR2, TBX3, PPT2, NHSL1, TLNRD1, HDAC8, KCNT1, INCENP, BPIFB4, MRGPRG, THOC2, TIMP4, ZBTB46, SLURP1, LRCH1, PPP1R16B, THRAP3,
PATJ, IL23A, SPTB, SNRNP200, CLDN18, CARD6, WDR20, FAM20A, TMEM201, GRIN1, MTMR4, ERC1, ARHGAP26, ZNF799, DBNDD2, OR2C1, SMG1, CCDC116, RBL2, FBXO33, HERPUD2, MYBPC1, TTLL4, GRAMD2B, NR1I2,
KCTD2, TPST2, CALB2, GTPBP10, CA8, IGLON5, SLC20A2, P2RX4, WHRN, PAGR1, TMEM33, KRT5, PALLD, ZNF780B, SLC66A2, PTPRB, BTBD1, CHD7, ZFC3H1, CXCR1, H1-0, MYO10, IPO5, CCDC90B, VMAC,
PSPC1, SEMA3A, FAM167A, SLCO1B3, WDR38, PCDHGB4, RPS6KA1, ARHGAP20, ZNF3, PTPN22, RARRES2, STAC, GALNT13, MIER1, OR56A4, ZNF787, OR7A17, PXN, MTUS1, ZNF219, DUSP5, INPP1, PROP1, DDIT3, WWTR1,
DKK4, GRM1, TTLL3, ASPH, TSPAN31, CHERP, TRMT9B, MAPKBP1, NEK2, CSDC2, PPARGC1B, MRTFB, GLI1, RPS6KA5, RGS8, POLR1B, WSCD2, ATP1A2, TUBGCP4, ST3GAL2, KCNIP4, DLL4, CHGB, NCOA1, PPDPF,
RORA, C18orf32, SMARCD2, NKAIN4, NRG2, KLF8, AP1AR, CCDC97, MRPL3, ELOVL2, LRRC20, TMBIM1, TOB1, EBF2, MTCH2, BTG1, DNALI1, CAMKK2, ELOVL6, SELENON, LOC100505767, RPRD1B, PMM2, VLDLR, RUSC1,
CDH18, FCGBP, FLVCR1, RHOBTB3, FCHSD1, PCDHGA3, PDRG1, PLA2G2F, DUS3L, SGMS1, CDKN1B, TOLLIP, EHD2, TOB2, DGKE, PDE1C, EIF2AK2, UBASH3B, MFSD12, IFTAP, CDH15, PLEKHG2, HPCAL1, ACKR1, CLEC16A,
PTAR1, SIX2, TRIB1, AGMO, MYEF2, PCDHB8, CDK16, CATSPER1, CLDN12, VPS26B, COL5A1, FBXL3, PDILT, NAV2, ARFGAP1, CELF4, FMC1, PEBP1, IGFBP5, ITCH, PCDHGA2, KHNYN, H4C16, ZEB1, RBFOX2,
DACH1, AUTS2, GIPC2, CCDC88A, SH2D6, FRMPD4, KCNG4, PCDHGB6, HAUS5, PCM1, TMA7, ME1, ERICH6, HSPA14, HERC3, LIN7A, RAB5IF, SMAD5, MRPL49, ZNF641, CEP120, RPH3A, PHACTR4, SLC35E4, DNAI1,
COMMD2, PIEZO1, SEC31B, TMF1, CEP152, HNRNPM, ATN1, PCED1A, DOCK9, SHISA6, PLA2G7, HECTD4, EXPH5, TNC, RNH1, LOC100132146, GFOD1, MAX, CEP85, TUFM, SYT12, PI16, SMC3, ZFP36L1, CHST14,
ACTL6A, BRPF1, FRRS1L, CDC42EP1, PIM1, DIPK1C, DIDO1, DPF3, INPP5A, MRPS25, GOPC, PCDHB15, VWCE, ZIC2, SLC35D2, NCOR1, BOC, INTS6, SYNE2, ELK4, CCDC71L, ATP2B3, ORAI2, PHF3, SRGAP3,
OR4E2, RRP15, ACTBL2, CR2, CKAP5, NDST4, BCAR3, PROK2, GM2A, CACNA1G, RHOU, AASS, VPS13B, SLC2A1, PLEKHO2, GLRX2, PIGT, GAPT, MIPOL1, PCDHGA5, FZD1, CREG1, WASHC4, MDK, ZIC5,
TRIM29, GPRC5C, UBN2, DPP10, TMC3, PPP6R1, ATF7, SAMD8, RBMS1, JMJD1C, NCK1, PCDHGA7, NYAP2, ETFA, ZDHHC1, CYP20A1, DVL3, SERINC2, BIRC2, BMS1, PHKG1, UMOD, PTGER3, LUZP2, SLC7A8,
ZNF687, SNX31, CLPB, ITFG2, FAM3B, MED8, DNM3, SLC2A2, RHOD, RTEL1, TRAP1, FBXL5, CRYGB, NODAL, CABLES1, ZDHHC24, ELL3, TERF2, POFUT2, ID2, MZF1, MEGF10, PHF5A, SKI, POLDIP3,
PLXDC2, ITPRID1, PCDHGA4, TRIP6, PIK3CA, PCGF2, ARK2N, TMEM145, LCP2, CCNK, OPA3, ZNF346, RNF43, RP2, ADPRHL1, ID4, MAP4K1, PTPN9, SRL, NUP153, CDKN1A, LPO, PRDX6, OTUD4, ST8SIA2,
MLLT6, IFNGR2, FOXK1, TM6SF1, GABRB2, DTX1, IMPDH1, FAM185A, WNT6, WNK2, PLTP, ARHGEF26, MBD5, CNKSR1, EPS8L3, ZNF12, MIEF1, UBR7, PGC, SCNN1B, POU2F1, LHX5, TSPAN15, TPRKB, TMEM135,
CLMN, CACNG5, RCOR2, PDE6C, ARFRP1, SPAG8, GLIPR1L2, ZNF526, SELENOI, RGS5, APLP2, PPP4R4, B4GALT5, CEP57L1, PUM2, PIGG, SPATA4, AATF, TRIM3, FOSL1, QRICH2, LALBA, LIMS2, YIF1B, RHOT1,
INSYN1, PCSK4, STEAP2, GPR3, PAX6, RAB3D, MYBPC3, DGUOK, PSMB9, ASRGL1, POLR1C, GOLIM4, CSRP2, TBKBP1, TMEM89, SBK3, COL27A1, LFNG, ZNF521, MFAP3L, PLPP4, PHF8, ZMAT3, KAT8, PSEN2,
JHY, CCNT2, AGTRAP, SRD5A3, TBC1D4, PSORS1C2, PRKG2, AMER3, AIFM3, SPATA25, CYP27A1, ADAMTSL1, ZNF462, RNF166, ZFPM2, ECE1, CYP26B1, RYR1, PHACTR2, GJA1, PORCN, MAMDC2, ATAD5, CAPN15, GPD1,
SLC71A1, MRPL46, RASSF10, USP39, SFXN4, FURIN, DNER, ZFAND4, DNAJC4, BLZF1, ARL4C, SPHKAP, CACNB4, SIL1, FAM181B, CNPPD1, HYLS1, SAP130, LSMEM1, GPKOW, ISCA2, DCAF4, PAN2, SESTD1, ARL3,
FTH1, ZNF385A, ILDR1, SHD, SLC26A5, DBI, PCDHGA8, SON, PITPNM3, ELMOD3, GYG1, OSBPL2, EXTL2, MGAT5, MXRA8, IFI44L

Low expression (590):
BHLHA15, DSG1, PPFIA3, POMGNT2, ERMAP, RABGAP1L, MYL6B, WDR12, LTB4R, CD5, ACE, STRIP1, SLC44A4, VILL, LINS1, CRYZ, CHCHD6, EZH1, PDIA5, TANGO2, NLE1, ACTL6B, MAGEB16, MGAT1, WNT11,
ADGRG2, FBP2, KHDRBS3, CST9L, LAMP5, HAUS1, FSCN2, C1orf35, FAM241B, UGT1A3, THBS3, TUBA1B, GRHPR, HYAL3, FGL1, RPS28, CFAP418, GLP2R, DENND4A, XXYLT1, TMEM45B, DDI2, CENPH, CARM1, NIPSNAP3A,
HESX1, FDFT1, GPR61, ERBB3, MS4A6A, C1orf54, CCDC28A, POGLUT2, TRPC5, ALPK1, ASCC2, ENTPD5, YIPF4, ACVR2B, HOXA4, C2, MFAP2, RIMBP2, ATG16L2, GPR45, ANKRD11, TGFBRAP1, RALGPS2, F2, PCGF6,
NDST2, DPYD, ARHGDIA, VPS54, RBL1, BIK, HARS2, PLBD1, EFL1, PRF1, TOR1AIP2, SLIT3, CACNB1, TSPAN10, NXNL1, CST5, DNAJC8, GET4, HTR3A, SHTN1, FBXW10, CATSPERZ, BSND, MACC1, RNF207,
NRP2, SLC35B3, ATG4A, SLF1, OCRL, MTIF2, LMO7, VPS37C, TDRD3, RLN3, KCNMB3, CCR5, ARPC5, CETN2, ASPDH, CEP192, HTR2A, HSD17B13, RGS11, CSTF2, TERF1, GTF2H1, HMGCR, CASTOR1, HIC1,
PDK1, UTP4, GABRB1, CD5L, DRAM2, ARPC1A, GNL1, FABP3, UNC45A, NOL3, RGS7, SHISA4, SPATA19, NUDT15, MATN4, GGA2, ENAH, MTERF2, LEPROT, ANPEP, RPS15, MAP3K11, CORO2A, DR1, N4BP2L1,
RNASEH2B, MBL2, KRT23, IL18BP, KCNV2, NOL12, LRRC55, GBP7, NARS2, DDN, CCN4, PATZ1, EVI2B, DNAJC13, REXO2, TMEM72, HES5, ITGB3, MMP23B, TRMT1L, RBM19, TRH, WDR17, NMT2, SPATA31F1,
CTNNBIP1, PKN1, TCEAL9, FUCA2, WDR47, NETO1, ZNF366, PHKA2, FBF1, LANCL2, SHQ1, ARMC6, LRRC8B, EFHD2, SPG11, NKAIN2, FBXO32, RPS27L, ZFAND2B, ARC, SIRT3, MATCAP2, BCKDK, SLC22A17, SYN1,
IL27RA, CXCL17, RBP4, CLDN6, RGS4, TCL1A, SLC1A1, NOP16, APC, ELF4, MTMR6, PDLIM1, TNFRSF19, PGM2, PFDN1, FBXO16, ADGRA3, CD96, IL27, PDE4A, CA1, TGM4, GRPR, MATN2, NME3,
C3orf70, PARP14, EID3, DCXR, DENND1C, SYPL2, TM7SF2, RFC4, SLC12A9, YPEL3, MC4R, SGK2, B3GALNT1, FAM161B, BAX, ANKRD2, UNC119, CEP170B, PAK3, HACE1, IMP3, DRC3, F11R, GSTM3, CDRT4,
PLA2G6, TOR1B, NMUR2, TSLIG3C, ASPHD2, CYP8B1, SMC5, CCN5, FDPS, H2AZ2, ALOX12, CRTAC1, PCYOX1, DDIT4L, CREBZF, SLC35G6, ARHGAP25, TNPO3, PRICKLE2, NCR1, PHF12, FADS3, PTGFR, IL4, RAB27B,
GALK1, CSNK1E, EXOSC6, USP1, VPS16, IQCJ, GABRB3, RPA3, PPIA, IL2RG, FANCE, ADAT1, TMEM120B, CRYBG3, ARTN, MARF1, PTP4A2, TMEM125, TLR1, TAB2, SH3BP5L, CDH8, EIPR1, ARF5, EXOSC2,
GPC1, NID2, TFPT, RRP7A, COMT, TROAP, KHK, ARL5A, ARHGEF25, BEND5, TOR1AIP1, LDAF1, XPO7, SNRNP27, TBC1D14, PITHD1, SULT1B1, CTSK, PSMA1, HIRIP3, SASS6, FGD2, CEP250, NUFIP1, ATL1,
ZMYND8, PALMD, TENT5A, URGCP, GUSB, RABEPK, APLP1, YLPM1, TMEM9, MYH11, AKAP3, EP400, BSCL2, TKT, SSBP2, PLEKHA1, POLR3C, CCS, PLA2G4B, IQCK, TIPIN, TGFB1I1, YME1L1, BCL2L2, SLC66A1,
SWI5, MAGT1, CWC25, EVC, SMURF1, ZFYVE19, VSNL1, CCL21, PSMA7, RIOK2, CMPK1, FAR1, MRPL32, CKAP2, CDC37, ADPGK, COG2, GABRG3, NDUFS6, RAB9A, GALNS, RAB17, DHX30, SNAPC1, NUDT1,
SLC16A10, MEST, ADD2, TOMM70, TRRAP, MAEL, CDKN2C, RAP2C, ANKRD28, AURKA, CCDC181, DYNLL1, CSNK1G2, CXCL13, TGM6, CCL20, MYO1C, KCNH6, MMS22L, LRRC14, RALYL, TMEM150A, ABCG2, SEPTIN14, KLHL21,
SYCP3, SNTG2, NECAB2, MYH4, CALCRL, FBN1, SLC17A5, GLE1, GPR68, FASTKD5, EXO5, DMXL2, HMCES, EPHA5, SH3BP1, BBS7, TIMM50, NXF1, GAL3ST1, NUDT16, PPFIA2, SH3BP4, INSYN2A, TMEM176A, AP2A2,
PIP4K2A, SLC45A3, L3HYPDH, RPP40, CAMSAP1, ERLIN1, OSGIN1, KLHL20, PHF23, RCC1, AVPI1, NSUN2, MSH2, TSEN34, ATP10A, PPM1E, MYBBP1A, B4GALT3, RAB38, CREM, ULK3, ZNF106, ERBB4, ZSWIM6, TXNDC5,
MED7, SCN4A, ATXN7L3B, LIME1, CPA6, ALDH1B1, CDC42EP2, MRPL38, NPC2, TLE1, CAMK1G, COX7A2L, TASP1, DKK3, LRRC57, RIOK3, NMT1, DHRS1, DDX42, HDAC5, NUP43, DPPA5, TNNI1, GOLT1A, KRCC1,
TK1, CABP2, PEX3, TAGLN2, NCBP1, SCN5A, RPS6KA4, FIMP1, RPL23, OSBPL5, SFXN2, SHOC2, FAM174C, FAM110A, CYRIB, ROCK2, KLHL10, PRR5, DNAJC21, PFN2, ATP6V0C, PRMT9, LRP3, KIFC1, FTCD,
NME6, HEATR1, ZSWIM1, HDAC1, CCDC81, PLD3, MACIR, CSK, KCNT2, ARFIP2, WDR45B, DUSP26, ADCK5, UCHL1, CDO1, SEC61A2, RAB27A, CD2BP2, RPL35A, LTO1, KMT2B, CCDC54, PNLIPRP2, CLTA, TCP1,
LSM6, NECAB1, TEX10, TFDP1, ARHGAP45, ZC3HC1, AFF3, HEXIM1, AURKC, MMRN2, RBM3, FLJ22184, CCNE1, MELTF, MED4, SPEG, CDC14A, ABCB6, PRKAR1B, OR4Q3, EIF3B, DUSP19, CARHSP1, HSP90AB1, MIMS2,
PTF1A, WDR1, TMEM39B, FSCN1, ARR3, AOC3, PPP2R1B, THRB, BAG2, GCK, THSD7B, GET3, VPS37A, PSMD4, TTC3, PTPRN, LMBR1, GALNT16, F2RL2, CD320, DSC2, ARNT2, HRAS, TRAPPC2L, OMA1,
MLLT11, MAP2K2, MYCBP2, UPP2, ZSCAN22, HAO2, OSCP1, KIAA1328, TYW2, CRK, GRIPAP1, SYTL5, RPL35, CEP15, MTERF1
